Disease: XFE progeroid syndrome
Species: Drosophila melanogaster
Database: Alliance of Genome Resources disease annotations
Description: A progeroid syndrome that is characterized by aged bird-like facies, lack of subcutaneous fat, dwarfism, cachexia and microcephaly and that has material basis in homozygous mutation in the ERCC4 gene on chromosome 16p13.
Identifier: DOID:0060590
Synonyms: XFEPS; XPF-ERCC1 Progeroid Syndrome
Parent terms: is a xeroderma pigmentosum; is a autosomal recessive disease; is a progeroid syndrome; is a Cockayne syndrome
Evidence codes: IEA electronic annotation

Associated genes (2):
- mei-9 (meiotic 9): implicated via orthology, IEA based on ERCC4 (Hsa)
- Ercc1 (Ercc1): implicated via orthology, IEA based on Ercc1 (Mmu)
